Organism: Homo sapiens
Source: ChEA3 tissue library, hematopoietic
Content: genes co-expressed with the factor in samples of this tissue

Co-expressed genes (300):
CA5A, ZNF382, SSTR2, ZNF713, SOX13, RBM22P2, CHST6, TACC2, CACNA1A, TSLIG3C, RIMS2, ZNF554, PKD1L2, DACT3, TLCD2, PDE4C, SPIRE2, SCRG1, MOGAT3, HAMP, AP4S1, MYO15A, MARVELD3, TSPAN10, DENND2A,
GGT6, TCF23, USHBP1, HCAR1, DOCK8-AS1, PCDHB1, WTIP, DRAXIN, CTRC, ZNF793, MDS2, SLC29A4, IYD, ADAMTS4, GLB1L3, CYP4F8, SLC1A6, FBXO48, ZNF114, PLPP2, MGAT4C, CPT1C, NPFFR1, KCNH6, RP11-286N22.8,
ARPIN, IGHVII-30-43, ZNF716, ADGRF1, RPP14, SH2D3A, SYNPO2L, CATSPERG, ZBTB8B, TMPRSS4, GTF2IRD2, PLA2G4C, STMND1, ATCAY, GHR, TFAP4, C2orf92, HSD17B2, SLC28A2, MPLKIP, TRIM73, MOBP, CDKL5, FBLIM1, ANKS4B,
FLRT2, FBXO27, SCN3B, CAMK2B, ZNF843, DAPK2, P2RX5-TAX1BP3, PROSER3, COLEC12, SLITRK2, AACS, TRIM16L, RP11-382D8.5, LRRC74B, BCAS4, STAP2, PRKN, BMPR1A, C3orf70, SLC35E3, SULT2A1, GALR1, HMGB1P39, GRIK2, DISP2,
CFAP74, HES2, TNFRSF9, SAG, ETFBKMT, DMWD, SAMD5, C5AR2, ZNF483, DENND2C, CFAP221, ATP6V0D2, KB-1980E6.2, KIR3DX1, ZFP42, ADAM29, CHST5, CYP2B7P, PTGR2, OPA3, ZNF556, TERB1, RFTN2, SLC24A2, NR1I3,
AC073065.3, ADAMTSL3, OPRD1, SCIN, GPR157, PLXDC1, ITIH5, STRA6, PRR19, MYH7B, RP11-111M22.2, SLC7A14, KCNJ6, KIF6, POPDC1, LGI1, RBFOX3, SLC52A1, SHISA9, EMP2, AC110926.4, PRR27, CFAP251, CYP3A43, CLCN2,
C4orf36, PCDHA4, TYRO3, FRMPD1, FITM2, PPP5D1P, KSR2, AS3MT, ZNF774, CACNG8, FAM3A, GEMIN6, MYCBPAP, CHST12, SPATA17, PIGR, FUT2, MAS1, CEP126, CCR4, TFPI, RP11-455G16.1, HINFP, BEND2, SLC25A16,
WDPCP, FAM227A, GREB1, TIPE3, DNAH7, DSG3, PPIL6, AC156455.2, AC016712.1, TMEM130, RP11-354K4.1, STPG1, CTD-2245F17.3, WNT9B, LYPD5, RPLP0P2, ADGRG2, SEC14L6, PSPN, SLC14A2, PTPN3, CA6, ZNF385C, DNAL1, NUGGC,
LRTM1, PRSS27, ZFR2, EFCAB12, RP3-449O17.1, HAP1, LASP1NB, SLC4A8, TMEM134, PRELP, TTPA, PTGIR, RERG, ACOT11, SYTL2, PGBD5, KCNJ5, LRMDA, LETM2, BNIP3P28, GJC1, CCDC198, INGX, A1BG, MSANTD1,
ZFP14, FAM221A, NPHP1, NOS1, RP11-307A17.2, AC006509.7, IFT22, YWHAQP5, REXO1L1P, PDLIM3, TRPV3, MAPT, KCNE4, RP1-296G17.3, TMEM192, P3H4, ST8SIA1, HSPA4L, FGFR2, RP1-34L19.1, APBA3, SLC16A10, MRPS17P1, FFAR4, AC008132.13,
DDX25, CCDC144A, FER1L4, SNTG1, KCTD19, CDC20B, RNF207, CCDC30, C6orf132, GTF2IRD1, MAGI2, EML1, MCF2L2, SPATA6L, SIM2, SLC19A4P, WDR31, C8orf34, SLC47A1, ZNF383, RP13-130D24.1, TNNT2, HMGN2P46, FGF13, GSDMB,
ZDHHC24, MTFMT, PCDHA5, SLITRK5, MARCKSL1P2, LINC03042, MIR9-1HG, AC009967.3, TMEM239, PGBD4, SLC1A2, SLC36A2, TRIM72, GFOD2, PDE6A, INMT, SYP, KCNA7, UQCRHL, CA14, RP11-113I24.1, LRRC57, HUNK, TMEM213, CYP3A5

Transcription factor: ZBTB8A (zinc finger and BTB domain containing 8A)
